Gene list: PMC8390679-41467 2021 25186 MOESM5 ESM.xlsx-ISL1-Unnamed 4 ISL1
Species: Homo sapiens
Database: Enrichr library Rummagene transcription factors
Study: PMC8390679
Set type: gene sets mined from supplementary tables of open-access papers
Resource: https://rummagene.com/

Genes (67):
ACTB, ADSS1, AMOT, ANK3, BMP7, BTBD7, CA12, CBLN2, CD276, CD44, CD9, CDH11, CDK6, CDON, CEP70, CRISPLD1, CTHRC1, DLG3, DPP6, DSTN, EDIL3, EGR1, FBLN1, FNBP1L, GABARAP,
GREB1, HMGB1, HOXA11, HOXC10, HOXD10, ITGB1, ITGB5, KDM7A, LITAF, LOXL2, LTBP1, LYPD6, METRN, MYL9, NMRK2, NR2F2, NTS, NUMA1, OTUD7B, PCDH18, PDCD4, PHRF1, PSORS1C2, PTPRF, RCOR3,
RFFL, RGS16, RNF103, RTN2, SETD2, SPHK1, STMN1, SYNE2, TBC1D1, TFAP2A, TFAP2B, TMBIM1, TP73, UBTD2, UTRN, WNT3, ZFAND5
